# GO0008121 ubiquinol cytochrome c reductase activity

Organism: Homo sapiens
Source: miEAA, miRWalk GO mature

microRNAs (19):
hsa-miR-106b-3p, hsa-miR-106b-5p, hsa-miR-1296-5p, hsa-miR-130b-3p, hsa-miR-148a-3p, hsa-miR-155-5p, hsa-miR-17-5p, hsa-miR-183-5p, hsa-miR-20a-5p, hsa-miR-221-3p, hsa-miR-30c-5p, hsa-miR-320b, hsa-miR-339-5p, hsa-miR-423-3p, hsa-miR-484, hsa-miR-615-3p, hsa-miR-877-3p, hsa-miR-93-5p, hsa-miR-99a-5p
